3-dehydroquinate dehydratase activity
Candidozyma auris, Gene Ontology annotations

Catalysis of the reaction: 3-dehydroquinate = 3-dehydroshikimate + H2O.

Identifier: GO:0003855
Parent terms: is a hydro-lyase activity
Aspect: molecular function
Evidence codes: IEA electronic annotation

Genes annotated directly (3):
- B9J08_002783: enables, IEA
- CJI97_002234: enables, IEA
- CJI97_002838: enables, IEA
